# chagas disease;

Organism: Homo sapiens
Source: Harmonizome dataset GAD Gene-Disease Associations
Set type: disease
Association: gene-disease associations curated from genetic association studies
Measurement: genetic association by data aggregation from genome-wide association and other genetic association studies

A trypanosomiasis that is a tropical parasitic disease caused by the flagellate protozoan Trypanosoma cruzi, which is transmitted to humans and other mammals by an insect vector, the blood-sucking assassin bugs of the subfamily Triatominae (family Reduviidae), most commonly species belonging to the Triatoma, Rhodnius, and Panstrongylus genera. The symptoms include fever, fatigue, body aches, headache, rash, loss of appetite, diarrhea, vomiting, swelling of the eyelids and myocarditis. (Human Disease Ontology, DOID_12140)

Genes (2):
TGFB1, MIF
